regulation of amyloid fibril formation
Mus musculus, Gene Ontology annotations

Any process that modulates the frequency, rate or extent of amyloid fibril formation.

Identifier: GO:1905906
Parent terms: is a regulation of protein metabolic process; is a regulation of supramolecular fiber organization
Regulates: regulates amyloid fibril formation
Child terms with annotated genes: negative regulation of amyloid fibril formation (12); positive regulation of amyloid fibril formation (3)
Aspect: biological process
Evidence codes: IEA electronic annotation; IGI genetic interaction; ISO sequence orthology

Genes annotated directly (3):
- Apoe (apolipoprotein E): involved in, IEA; ISO
- App (amyloid beta precursor protein): involved in, ISO
- Chrna7 (cholinergic receptor, nicotinic, alpha polypeptide 7): involved in, IGI with UniProtKB:P05067 (has input App; happens during prime adult stage; occurs in hippocampal formation; has input UniProtKB:P05067) PMID:20164328

Further genes annotated to more specific terms (13):
Clu, Cryab, Hspg2, Ldlr, Pfdn1, Pfdn2, Pfdn4, Pfdn5, Pfdn6, Psen1, Trem2, Usp8, Vbp1
